# CUUCCAC

Organism: Mus musculus
Source: miEAA, miRBase Seed family mature

microRNAs (1):
mmu-miR-7686-5p
